principal sensory nucleus of trigeminal nerve development (GO:0021740)
Rattus norvegicus, miEAA, GO Annotations indirect mature

microRNAs (1):
- rno-miR-132-3p
